# TG(22:0/15:0/20:2n6)

Organism: Homo sapiens
Source: Harmonizome dataset HMDB Metabolites of Enzymes
Set type: metabolite
Association: protein-metabolite associations by manual literature curation
Measurement: association by literature curation

Genes (34):
- PNPLA4 (patatin like domain 4, phospholipase and triacylglycerol lipase)
- APOA4 (apolipoprotein A4)
- CETP (cholesteryl ester transfer protein)
- LIPE (lipase E, hormone sensitive type)
- LIPC (lipase C, hepatic type)
- LIPF (lipase F, gastric type)
- MOGAT2 (monoacylglycerol O-acyltransferase 2)
- P4HB (prolyl 4-hydroxylase subunit beta)
- APOB (apolipoprotein B)
- MOGAT3 (monoacylglycerol O-acyltransferase 3)
- MOGAT1 (monoacylglycerol O-acyltransferase 1)
- DGAT1 (diacylglycerol O-acyltransferase 1)
- SLC27A1 (solute carrier family 27 member 1)
- PNLIPRP1 (pancreatic lipase related protein 1)
- PNLIP (pancreatic lipase)
- CD36 (CD36 molecule (CD36 blood group))
- APOE (apolipoprotein E)
- PNLIPRP2 (pancreatic lipase related protein 2 (gene/pseudogene))
- CEL (carboxyl ester lipase)
- APOC3 (apolipoprotein C3)
- CPT1A (carnitine palmitoyltransferase 1A)
- APOA1 (apolipoprotein A1)
- PLB1 (phospholipase B1)
- CPT2 (carnitine palmitoyltransferase 2)
- DGAT2 (diacylglycerol O-acyltransferase 2)
- APOA5 (apolipoprotein A5)
- MTTP (microsomal triglyceride transfer protein)
- CES1 (carboxylesterase 1)
- MGLL (monoglyceride lipase)
- PNPLA3 (patatin like domain 3, 1-acylglycerol-3-phosphate O-acyltransferase)
- LIPA (lipase A, lysosomal acid type)
- LIPG (lipase G, endothelial type)
- CPT1B (carnitine palmitoyltransferase 1B)
- LPL (lipoprotein lipase)

Link: http://www.hmdb.ca/metabolites/HMDB46293
